Organism: Macaca mulatta
Source: Gene Ontology annotations
Aspect: biological process
Evidence codes: IEA electronic annotation

Genes annotated directly (1):
- SNCA (synuclein alpha): involved in, IEA

GO term: positive regulation of hydrogen peroxide catabolic process
Any process that activates or increases the frequency, rate or extent of hydrogen peroxide catabolic process.
Identifier: GO:1903285
Synonyms: positive regulation of H2O2 catabolic process; positive regulation of hydrogen peroxide breakdown; positive regulation of hydrogen peroxide catabolism; positive regulation of hydrogen peroxide degradation; up regulation of H2O2 catabolic process; up regulation of hydrogen peroxide breakdown
Parent terms: is a positive regulation of catabolic process; is a regulation of hydrogen peroxide catabolic process; is a positive regulation of reactive oxygen species metabolic process
Regulates: positively regulates hydrogen peroxide catabolic process
